GO term: negative regulation of activin receptor signaling pathway
Species: Canis lupus familiaris
Database: Gene Ontology annotations
Description: Any process that stops, prevents, or reduces the frequency, rate or extent of the activity of any activin receptor signaling pathway.
Identifier: GO:0032926
Synonyms: down regulation of activin receptor signaling pathway; down-regulation of activin receptor signaling pathway; downregulation of activin receptor signaling pathway; negative regulation of activin receptor signalling pathway
Parent terms: is a regulation of activin receptor signaling pathway; is a negative regulation of transmembrane receptor protein serine/threonine kinase signaling pathway
Regulates: negatively regulates activin receptor signaling pathway
Child terms with annotated genes: negative regulation of nodal signaling pathway (3)
Aspect: biological process
Evidence codes: IBA biological aspect of ancestor; IEA electronic annotation

Genes annotated directly (2):
- FST (follistatin): involved in, IBA; IEA
- FSTL3 (follistatin like 3): involved in, IBA; IEA

Genes annotated directly: involved in, IEA (9):
- CER1 (cerberus 1, DAN family BMP antagonist)
- SMURF1 (SMAD specific E3 ubiquitin protein ligase 1)
- SKI (SKI proto-oncogene)
- ACVR1 (activin A receptor type 1)
- SMAD6 (SMAD family member 6)
- SMAD7 (SMAD family member 7)
- INHBA (inhibin subunit beta A)
- INHA (inhibin subunit alpha)
- LEMD3 (LEM domain containing 3)

Further genes annotated to more specific terms (2):
DACT2, DAND5
